Organism: Homo sapiens
Source: Harmonizome dataset GEO Signatures of Differentially Expressed Genes for Diseases
Set type: disease perturbation
Association: gene-disease associations by differential expression of gene following disease perturbation
Measurement: gene expression by microarray

Increased expression (300):
MSL1, SBNO1, PLAT, BCAT1, PDPK1, GART, ATP5PO, SOD1, SSU72, LTBR, IFNAR1, GOLGA7, CDCA7L, PSMA4, LAPTM5, SLC2A8, USP38, ATOX1, MAFG, ELF4, STAT5A, SH2B1, CYP2E1, COX7B, AMMECR1L,
CAPRIN2, UBE2K, RAB5C, COL15A1, UBC, ILK, ATP8A1, RASSF5, CEBPD, CDK9, PSMB5, CBR1, PTK2B, ACLY, CALU, BMPR2, HPS1, VPS52, WNK2, SON, ZFPM1, ELAVL3, SHROOM3, CDKN2C, TYRP1,
ZYG11B, RAMP2, DCN, KIF22, LAT, EXOC7, PSMG1, ZCCHC3, SMARCD1, CNBP, SLC22A5, PGK1, ACSL1, GSK3A, CXCL12, PAFAH1B1, MDH2, COPS9, NFKBIA, ARFIP2, MRPS28, ZAN, IFT27, APBB1IP, PRPF19,
LIAS, SREBF1, VPS26C, USP7, ANGPTL2, RRM2B, CLTB, LIMK1, GIPC1, RPS29, ATP6V1A, ACTL6A, ZKSCAN1, FERMT3, RBCK1, VKORC1, CIC, PTHLH, WDR81, SNRPB2, LRRC8A, TBC1D1, GM2A, CRYGS, RPE,
IL10RB, HSD17B12, ABCC2, LIMD1, PSMB7, CYP7B1, DYNLL2, SLC7A2, TGDS, DAB2, LUM, CCN2, KRTAP13-2, NR1I3, ARHGDIA, DYRK1A, DPYSL4, BRIX1, C5orf15, CASP2, CANT1, ILKAP, GFUS, LEFTY1, PITPNA,
IFNAR2, CLDND1, WDR5, OTULINL, TAOK3, TMED8, CASQ1, SLC6A13, MNT, CPSF4, GPI, KANSL2, PHF23, APOBEC1, CAPN10, PLRG1, NEDD8, DES, YWHAQ, RBMS1, VWF, WDTC1, AGPAT1, MARK2, OC90,
TUBB6, DYNC1H1, MAP3K12, HSPD1, INPP5K, LAMA4, PDLIM7, NOC4L, C1GALT1, SSTR3, STAM, WNK1, TBCE, ARPC4, SP1, ANKZF1, GPAM, ATM, GP5, SEMA5A, ZFP42, RPL38, GAD2, CYB5R1, PKP2,
ITPK1, SGPL1, PSAT1, SLC2A5, OPHN1, BRK1, GNAI2, DDX6, MAP2K6, INS, PLEKHA1, MOB1B, JAGN1, NOPCHAP1, BCL6B, DNPEP, DMPK, CMA1, PDXDC1, BLK, VDR, TNNC2, IRF6, YY1, F2,
HSD17B4, PGLYRP1, MRPL40, CCL22, MC5R, HERC2, MYLK, GRPEL1, AAK1, GHR, ITSN1, FBXW4, KLRB1, PRMT2IP, ATP5F1A, SLC22A1, RASGRP1, MRPL28, HSD17B11, P2RX6, PRKD2, PSMG3, HADH, GIP, RNF166,
EXTL3, ACAA1, SEC31A, STK24, GJA10, SMAD6, WNT2B, GALNT3, OR2C1, ESYT1, STK11IP, CDK5RAP3, ENTPD4, DTNB, ENTREP3, STYX, COQ10A, CSF2RA, PHGDH, MAD2L1BP, EPHA2, ARHGDIB, MRPL41, NRSN1, MOCS2,
SYNGR4, VPS41, SMAGP, PAPOLA, PLXNB2, TGS1, TH, MMS19, RNF26, CSF1R, MEMO1, SLC32A1, COX4I1, ETFBKMT, TERF2, OR10J5, NELL2, CYP4F3, GCSH, CPLX2, LSR, LRRC58, ASF1A, DHX15, IPO11,
CAPN3, HMGN1, BARX2, FBXO8, CMTM8, AP3B1, PITHD1, LIG3, FDFT1, GNB1, AKR1B1, SCAMP3, ITLN1, FAAP20, FAM50B, NIPBL, ATP5MJ, TSLIG2, NUB1, GRK2, NR4A1, S100A3, HINFP, CLIP4, HTATSF1

Decreased expression (300):
RRAGA, ARL6, STX6, PDE6D, ANAPC13, CDC26, ZNF316, RABGGTB, PIK3R2, CUL1, SNX12, KIF1B, COP1, RNF44, RHOT1, CANX, CD63, CAB39, NKX2-2, JMJD6, KIF1A, CUL4A, GTPBP4, RFK, MED24,
UBQLN1, PUM3, RALY, PSMC3, RSAD2, TMED10, SPOUT1, NDUFV3, ARF3, BABAM1, FBXW2, CNOT8, DDX18, ELL, PTEN, FNTA, FRYL, HARS1, ZIC3, PTCD2, XPO7, RNF8, TEN1, TMEM11, RPP14,
TIMM13, RAB7A, TSPYL1, PDCD2L, ZC3H12C, TIA1, SRSF10, HSP90B1, FLOT2, ERP44, BPGM, B4GALT3, UNC50, ARL2BP, CTCF, ZNHIT2, FJX1, TRAM1, LAMTOR2, PAPSS1, TIE1, EGLN1, PRKAR1A, UFM1, DIPK1B,
WDR48, COMTD1, PSMC2, TWSG1, KIF5C, THAP7, EYA1, TARS1, ARL8B, PIP4K2C, IARS1, KDM1A, PSMD3, ALG3, ZNF706, OAZ2, SMARCA5, HSPA8, PARK7, RCAN3, SEC24C, TCEA1, ANKRD46, CUTA, SGCB,
S100A10, TRIM37, TRAPPC5, UNC45A, MIA3, HSPA9, NDUFA8, EMD, CRNKL1, CHD1, TAF1B, PABPN1, TPST1, VCL, ALOXE3, PIAS3, PYCR2, CPSF2, ANTXR2, GTPBP1, VPS16, MRPL44, ACIN1, ANAPC16, ZNFX1,
TIMM8B, SMARCAD1, EDEM2, ETHE1, TIMELESS, TOMM40, PICK1, GNAI1, F11R, COPE, BNIP3L, FIBCD1, MBD3, PIK3C3, TM9SF3, AGFG1, SEM1, ESS2, PCID2, MID1IP1, RIN2, BAG2, DERL1, SLC25A39, EPB41L4B,
ZNF574, YTHDF1, INO80E, LUC7L2, NAP1L2, NUDT4, PRPF31, SPRYD4, FLII, FAM13B, TMEM179B, KCTD17, RPP30, ARPC1A, TARBP2, CFAP418, RETREG2, GAPDH, ALAS2, TRIM27, EFTUD2, PCBP4, CIAO2A, COX7A2, LRPAP1,
CCND3, SART3, PAM16, TMEM208, POLDIP2, HACD3, CMTM6, NSG1, STAG2, SIN3A, OLFM1, UFC1, LONP2, ZBTB45, PLIN2, FBRS, NAA35, MRM3, SF3A1, NSMCE3, GLRA1, MTMR1, OGFOD2, RAB5B, ATP1B3,
TSPAN5, FAM114A2, LIN9, FZD9, TENT5C, EXOC8, ARL5A, KRR1, PEX11B, SMU1, FBXW11, SAFB, SF3A3, COMMD9, AK2, CDC50A, PBX2, TRIM46, TSC2, GPN2, PLXNA1, ITFG1, BATF3, FOXJ1, EFL1,
MRPL18, GOLGA3, STOML2, RCC2, CDS2, SRPK1, TBPL1, PLEKHA7, MTX1, VPS28, C8orf33, TIGD5, SMAD2, NUBP1, PPP4R2, MZT2A, SDHB, BSCL2, POLR2H, NLK, VPS4A, RRAGD, EIF1AY, PDIA4, ESD,
ACP1, HMBS, NKX3-2, ABHD5, MSN, SNU13, MED20, G3BP2, CORO1A, HIF3A, HES1, ADPRH, ILF2, MRPS2, NR2F6, GCNT1, SQSTM1, TEX30, GRB2, SLC25A4, ARPP19, ENSA, EEA1, DIDO1, ATF6B,
PPP1R7, ATP1B1, PIM3, POMP, RMC1, PES1, UBR1, FOXK2, RIT1, DOHH, UTP18, USP21, MRPL58, CENPC, IDE, CCDC63, PEX13, SLC25A19, CLK3, ARL1, PML, SAR1A, ATP4A, LAMTOR3, ST13

Gene list: Down Syndrome_CNS - Brain - Cerebellum (MMHCC)_GSE1611
Study: GSE1611
Link: http://www.ncbi.nlm.nih.gov/geo/query/acc.cgi?acc=GSE1611
